# ZBTB34 (zinc finger and BTB domain containing 34)

Organism: Homo sapiens
Source: TransmiR v3, ChIP-seq

Level 1: binding at a predicted promoter (4):
hsa-mir-3978, hsa-mir-6846, hsa-mir-652, hsa-mir-12136
